Organism: Danio rerio
Source: Alliance of Genome Resources disease annotations
Evidence codes: IEA electronic annotation

Associated genes (1):
- pop1 (POP1 homolog, ribonuclease P/MRP subunit): implicated via orthology, IEA based on POP1 (Hsa)

Disease: anauxetic dysplasia 2
A spondyloepimetaphyseal dysplasia that is has material basis in homozygous or compound heterozygous mutation in the POP1 gene on chromosome 8q22.
Identifier: DOID:0080962
Synonyms: ANXD2; POP1-RELATED CONDITION
Parent terms: is a autosomal recessive disease; is a anauxetic dysplasia
